Tmem55b
Mus musculus, miEAA, NPInter mature

microRNAs (6):
mmu-miR-218-2-3p, mmu-miR-21a-3p, mmu-miR-331-3p, mmu-miR-409-3p, mmu-miR-511-5p, mmu-miR-744-3p
